Organism: Candida albicans SC5314
Source: Gene Ontology annotations
Aspect: biological process
Evidence codes: IMP mutant phenotype

Genes annotated directly (5):
- AOX1 (Aox1p): acts upstream of or within, IMP PMID:37929974
- AOX2 (Aox2p): acts upstream of or within, IMP PMID:37929974
- FET33 (putative oxidoreductase): acts upstream of or within, IMP PMID:23579686
- FET34 (ferroxidase): acts upstream of or within, IMP PMID:23579686
- SFU1 (Sfu1p): acts upstream of or within, IMP PMID:15387822

GO term: cellular response to iron ion
Any process that results in a change in state or activity of a cell (in terms of movement, secretion, enzyme production, gene expression, etc.) as a result of an iron ion stimulus.
Identifier: GO:0071281
Synonyms: cellular response to iron
Parent terms: is a response to iron ion; is a cellular response to metal ion
